Curated Gene Ontology annotations of one organism
Evidence codes: ISS sequence or structural similarity

nuclear receptor activity (molecular function, GO:0004879)
- D7REZ1 (Aryl hydrocarbon receptor): enables, ISS

apical part of cell (cellular component, GO:0045177)
- Q4VTT5 (Zona pellucida sperm-binding protein 3): located in, ISS (part of granulosa cell)

cytoplasm (cellular component, GO:0005737)
- D7REZ1: located in, ISS

extracellular region (cellular component, GO:0005576)
- PRL (Prolactin): located in, ISS
- Q4VTT5: located in, ISS

nucleus (cellular component, GO:0005634)
- D7REZ1: located in, ISS

positive regulation of DNA-templated transcription (biological process, GO:0045893)
- D7REZ1: involved in, ISS

response to xenobiotic stimulus (biological process, GO:0009410)
- D7REZ1: involved in, ISS

Organism: Phasianus colchicus
